Organism: Homo sapiens
Source: Harmonizome dataset InterPro Predicted Protein Domain Annotations
Set type: protein domain
Association: protein-protein domain associations by sequence similarity to domain signatures
Measurement: association by computational motif search

Genes (8):
- EFNA3 (ephrin A3)
- EFNA5 (ephrin A5)
- EFNB3 (ephrin B3)
- EFNB2 (ephrin B2)
- EFNA4 (ephrin A4)
- EFNA2 (ephrin A2)
- EFNB1 (ephrin B1)
- EFNA1 (ephrin A1)

Gene set: Ephrin, conserved site
Link: https://www.ebi.ac.uk/interpro/entry/IPR019765
